Organism: Canis lupus familiaris
Source: Gene Ontology annotations
Aspect: molecular function
Evidence codes: IBA biological aspect of ancestor; IEA electronic annotation; ISS sequence or structural similarity

Genes annotated directly (3):
- A0A8I3N3D5: enables, IBA
- LOC481634: enables, IBA
- PLA2G15 (phospholipase A2 group XV): enables, IEA; ISS

Genes annotated directly: enables, IEA (59):
- A0A8I3NIK5
- AANAT (aralkylamine N-acetyltransferase)
- ACAA1 (acetyl-CoA acyltransferase 1)
- ACAA2 (acetyl-CoA acyltransferase 2)
- ACAT1 (acetyl-CoA acetyltransferase 1)
- ACAT2 (acetyl-CoA acetyltransferase 2)
- ASPNAT (aspartate N-acetyltransferase)
- AWAT1 (acyl-CoA wax alcohol acyltransferase 1)
- AWAT2 (acyl-CoA wax alcohol acyltransferase 2)
- CERS1 (ceramide synthase 1)
- CERS2 (ceramide synthase 2)
- DBT (dihydrolipoamide branched chain transacylase E2)
- DGAT1 (diacylglycerol O-acyltransferase 1)
- DGAT2 (diacylglycerol O-acyltransferase 2)
- ELOVL2 (ELOVL fatty acid elongase 2)
- ELP3 (elongator acetyltransferase complex subunit 3)
- GLYAT (glycine-N-acyltransferase)
- GNPAT (glyceronephosphate O-acyltransferase)
- GNPNAT1 (glucosamine-phosphate N-acetyltransferase 1)
- GPAM (glycerol-3-phosphate acyltransferase, mitochondrial)
- GPAT2 (glycerol-3-phosphate acyltransferase 2, mitochondrial)
- GPAT3 (glycerol-3-phosphate acyltransferase 3)
- GPAT4 (glycerol-3-phosphate acyltransferase 4)
- HADHB (hydroxyacyl-CoA dehydrogenase trifunctional multienzyme complex subunit beta)
- KAT14 (lysine acetyltransferase 14)
- KAT2A (lysine acetyltransferase 2A)
- KAT2B (lysine acetyltransferase 2B)
- LIPT1 (lipoyltransferase 1)
- LOC481043 (trifunctional enzyme subunit beta, mitochondrial-like)
- LPCAT1 (lysophosphatidylcholine acyltransferase 1)
- LPCAT2 (lysophosphatidylcholine acyltransferase 2)
- LPCAT4 (lysophosphatidylcholine acyltransferase 4)
- MBOAT4 (membrane bound O-acyltransferase domain containing 4)
- MBOAT7 (membrane bound O-acyltransferase domain containing 7)
- MOGAT1 (monoacylglycerol O-acyltransferase 1)
- MOGAT2 (monoacylglycerol O-acyltransferase 2)
- MOGAT3 (monoacylglycerol O-acyltransferase 3)
- NAA11 (N-alpha-acetyltransferase 11, NatA catalytic subunit)
- NAA20 (N-alpha-acetyltransferase 20, NatB catalytic subunit)
- NAA30 (N-alpha-acetyltransferase 30, NatC catalytic subunit)
- NAA40 (N-alpha-acetyltransferase 40, NatD catalytic subunit)
- NAA50 (N-alpha-acetyltransferase 50, NatE catalytic subunit)
- NAA60 (N-alpha-acetyltransferase 60, NatF catalytic subunit)
- NAT10 (N-acetyltransferase 10)
- NAT14 (N-acetyltransferase 14 (putative))
- NAT8 (N-acetyltransferase 8 (putative))
- NAT9 (N-acetyltransferase 9)
- OACYL (O-acyltransferase like)
- OSGEP (O-sialoglycoprotein endopeptidase)
- OSGEPL1 (O-sialoglycoprotein endopeptidase like 1)
- OXSM (3-oxoacyl-ACP synthase, mitochondrial)
- PLA2G4E (phospholipase A2 group IVE)
- PLD3 (phospholipase D family member 3)
- RENBP (renin binding protein)
- SAT1 (spermidine/spermine N1-acetyltransferase 1)
- SATL1 (spermidine/spermine N1-acetyl transferase like 1)
- SCP2 (sterol carrier protein 2)
- SOAT1 (sterol O-acyltransferase 1)
- SOAT2 (sterol O-acyltransferase 2)

Genes annotated directly: enables, IBA; IEA (6):
BAAT, PNPLA1, GLYATL3, PLAAT4, PLAAT1, PLAAT5

Further genes annotated to more specific terms (130):
- A0A8I3NED1
- A0A8I3PDT2
- A0A8I3PPJ5
- A0A8I3PRP2
- A0A8I3QNW7
- A0A8I3RV54
- ABHD4 (abhydrolase domain containing 4, N-acyl phospholipase B)
- ABHD5 (abhydrolase domain containing 5, lysophosphatidic acid acyltransferase)
- ABHD8 (abhydrolase domain containing 8)
- ACSM3 (acyl-CoA synthetase medium chain family member 3)
- ACSM5 (acyl-CoA synthetase medium chain family member 5)
- AGPAT1 (1-acylglycerol-3-phosphate O-acyltransferase 1)
- AGPAT2 (1-acylglycerol-3-phosphate O-acyltransferase 2)
- AGPAT3 (1-acylglycerol-3-phosphate O-acyltransferase 3)
- AGPAT4 (1-acylglycerol-3-phosphate O-acyltransferase 4)
- AGPAT5 (1-acylglycerol-3-phosphate O-acyltransferase 5)
- ALAS1 (5'-aminolevulinate synthase 1)
- ALAS2 (5'-aminolevulinate synthase 2)
- ATAT1 (alpha tubulin acetyltransferase 1)
- ATF2 (activating transcription factor 2)
- BLOC1S1 (biogenesis of lysosomal organelles complex 1 subunit 1)
- BRPF1 (bromodomain and PHD finger containing 1)
- BRPF3 (bromodomain and PHD finger containing 3)
- CASD1 (CAS1 domain containing 1)
- CERS3 (ceramide synthase 3)
- CERS4 (ceramide synthase 4)
- CERS5 (ceramide synthase 5)
- CERS6 (ceramide synthase 6)
- CHAT (choline O-acetyltransferase)
- CLN5 (CLN5 intracellular trafficking protein)
- CLOCK (clock circadian regulator)
- CPT1A (carnitine palmitoyltransferase 1A)
- CPT1B (carnitine palmitoyltransferase 1B)
- CPT1C (carnitine palmitoyltransferase 1C)
- CPT2 (carnitine palmitoyltransferase 2)
- CRAT (carnitine O-acetyltransferase)
- CREBBP (CREB binding protein)
- CROT (carnitine O-octanoyltransferase)
- DLAT (dihydrolipoamide S-acetyltransferase)
- DLST (dihydrolipoamide S-succinyltransferase)
- ELOVL1 (ELOVL fatty acid elongase 1)
- ELOVL3 (ELOVL fatty acid elongase 3)
- ELOVL4 (ELOVL fatty acid elongase 4)
- ELOVL5 (ELOVL fatty acid elongase 5)
- ELOVL6 (ELOVL fatty acid elongase 6)
- ELOVL7 (ELOVL fatty acid elongase 7)
- EP300 (E1A binding protein p300)
- ESCO1 (establishment of sister chromatid cohesion N-acetyltransferase 1)
- ESCO2 (establishment of sister chromatid cohesion N-acetyltransferase 2)
- FASN (fatty acid synthase)
- GCAT (glycine C-acetyltransferase)
- GLUL (glutamate-ammonia ligase)
- GTF2B (general transcription factor IIB)
- GTF3C4 (general transcription factor IIIC subunit 4)
- HAT1 (histone acetyltransferase 1)
- HGSNAT (heparan-alpha-glucosaminide N-acetyltransferase)
- HHAT (hedgehog acyltransferase)
- ING3 (inhibitor of growth family member 3)
- KAT5 (lysine acetyltransferase 5)
- KAT6A (lysine acetyltransferase 6A)
- KAT6B (lysine acetyltransferase 6B)
- KAT7 (lysine acetyltransferase 7)
- KAT8 (lysine acetyltransferase 8)
- LCLAT1 (lysocardiolipin acyltransferase 1)
- LIPT2 (lipoyl(octanoyl) transferase 2)
- LOC479821 (acyl-coenzyme A synthetase ACSM4, mitochondrial)
- LOC479822 (acyl-coenzyme A synthetase ACSM2A, mitochondrial)
- LPCAT3 (lysophosphatidylcholine acyltransferase 3)
- LRAT (lecithin retinol acyltransferase)
- MBOAT1 (membrane bound O-acyltransferase domain containing 1)
- MCAT (malonyl-CoA-acyl carrier protein transacylase)
- MCM3AP (minichromosome maintenance complex component 3 associated protein)
- NAA15 (N-alpha-acetyltransferase 15, NatA auxiliary subunit)
- NAGS (N-acetylglutamate synthase)
- NATD1 (N-acetyltransferase domain containing 1)
- NCOA1 (nuclear receptor coactivator 1)
- NCOA3 (nuclear receptor coactivator 3)
- NMT1 (N-myristoyltransferase 1)
- NMT2 (N-myristoyltransferase 2)
- PAFAH1B2 (platelet activating factor acetylhydrolase 1b catalytic subunit 2)
- PAFAH1B3 (platelet activating factor acetylhydrolase 1b catalytic subunit 3)
- PDHX (pyruvate dehydrogenase complex component X)
- PIGW (phosphatidylinositol glycan anchor biosynthesis class W)
- PNPLA2 (patatin like phospholipase domain containing 2)
- PNPLA3 (patatin like phospholipase domain containing 3)
- PNPLA5 (patatin like phospholipase domain containing 5)
- PORCN (porcupine O-acyltransferase)
- PRDX6 (peroxiredoxin 6)
- SIRT1 (sirtuin 1)
- SIRT2 (sirtuin 2)
- SIRT3 (sirtuin 3)
- SIRT4 (sirtuin 4)
- SIRT5 (sirtuin 5)
- SIRT6 (sirtuin 6)
- SIRT7 (sirtuin 7)
- SMARCE1 (SWI/SNF related, matrix associated, actin dependent regulator of chromatin, subfamily e, member 1)
- SPHK1 (sphingosine kinase 1)
- SPTLC1 (serine palmitoyltransferase long chain base subunit 1)
- SPTLC2 (serine palmitoyltransferase long chain base subunit 2)
- SPTLC3 (serine palmitoyltransferase long chain base subunit 3)
- SPTSSA (serine palmitoyltransferase small subunit A)
- TAF1 (TATA-box binding protein associated factor 1)
- TAF10 (TATA-box binding protein associated factor 10)
- TAFAZZIN (tafazzin, phospholipid-lysophospholipid transacylase)
- TGM2 (transglutaminase 2)
- TLCD3B (TLC domain containing 3B)
- YKT6 (YKT6 vesicular SNARE protein)
- ZCCHC4 (zinc finger CCHC-type containing 4)
- ZDHHC1 (zinc finger DHHC-type containing 1)
- ZDHHC12 (zinc finger DHHC-type palmitoyltransferase 12)
- ZDHHC13 (zinc finger DHHC-type palmitoyltransferase 13)
- ZDHHC14 (zinc finger DHHC-type palmitoyltransferase 14)
- ZDHHC15 (zinc finger DHHC-type palmitoyltransferase 15)
- ZDHHC16 (zinc finger DHHC-type palmitoyltransferase 16)
- ZDHHC17 (zinc finger DHHC-type palmitoyltransferase 17)
- ZDHHC18 (zinc finger DHHC-type palmitoyltransferase 18)
- ZDHHC19 (zinc finger DHHC-type palmitoyltransferase 19)
- ZDHHC2 (zDHHC palmitoyltransferase 2)
- ZDHHC20 (zinc finger DHHC-type palmitoyltransferase 20)
- ZDHHC21 (zinc finger DHHC-type palmitoyltransferase 21)
- ZDHHC22 (zinc finger DHHC-type palmitoyltransferase 22)
- ZDHHC23 (zinc finger DHHC-type palmitoyltransferase 23)
- ZDHHC24 (zinc finger DHHC-type containing 24)
- ZDHHC3 (zinc finger DHHC-type palmitoyltransferase 3)
- ZDHHC4 (zinc finger DHHC-type palmitoyltransferase 4)
- ZDHHC5 (zDHHC palmitoyltransferase 5)
- ZDHHC6 (zinc finger DHHC-type palmitoyltransferase 6)
- ZDHHC7 (zinc finger DHHC-type palmitoyltransferase 7)
- ZDHHC8 (zinc finger DHHC-type palmitoyltransferase 8)
- ZDHHC9 (zinc finger DHHC-type palmitoyltransferase 9)

GO term: acyltransferase activity, transferring groups other than amino-acyl groups
Catalysis of the transfer of an acyl group, other than amino-acyl, from one compound (donor) to another (acceptor).
Identifier: GO:0016747
Synonyms: transferase activity, transferring acyl groups other than amino-acyl groups
Parent terms: is a acyltransferase activity
Child terms with annotated genes: acetyl-CoA C-acyltransferase activity (7); fatty acid synthase activity (1); 3-oxoacyl-[acyl-carrier-protein] synthase activity (2); fatty-acyl-CoA synthase activity (4); glycerol-3-phosphate O-acyltransferase activity (5); sterol O-acyltransferase activity (3); fatty acid elongase activity (7); carnitine O-acyltransferase activity (6); acetyltransferase activity (73); palmitoyltransferase activity (37); acylglycerol O-acyltransferase activity (18); serine O-acyltransferase activity (1); malonyltransferase activity (2); succinyltransferase activity (3); lipoyltransferase activity (1); myristoyltransferase activity (4); protein-cysteine S-acyltransferase activity (29); glucosaminyl-phosphatidylinositol O-acyltransferase activity (1); lipoyl(octanoyl) transferase activity (1); dihydrolipoamide branched chain acyltransferase activity (1); plasmalogen synthase activity (1); phosphatidylcholine-retinol O-acyltransferase activity (1); 1-acylglycerophosphocholine O-acyltransferase activity (6); glycine N-benzoyltransferase activity (1); glycine N-choloyltransferase activity (1); retinol O-fatty-acyltransferase activity (3); sphingosine N-acyltransferase activity (7); tRNA N(6)-L-threonylcarbamoyladenine synthase activity (2); protein propionyltransferase activity (2); lysophospholipid acyltransferase activity (16); peptide N-succinyltransferase activity (1); peptide glutaryltransferase activity (1); 1-acylglycerophosphoethanolamine O-acyltransferase activity (1); 1-acylglycerophosphoserine O-acyltransferase activity (2); omega-hydroxyceramide transacylase activity (1); NAD-dependent protein lipoamidase activity (1); NAD-dependent protein biotinidase activity (1); peptide serotonyltransferase activity (1); peptide dopaminyltransferase activity (1); peptide histaminyltransferase activity (1); peptide lactyltransferase (CoA-dependent) activity (2); dihydrolipoyllysine-residue glutaryltransferase activity (1); peptide crotonyltransferase activity (1); peptide butyryltransferase activity (1); protein N-acyltransferase activity (39); NAD-dependent protein demyristoylase activity (1); NAD-dependent protein depalmitoylase activity (1); NAD-dependent protein lysine deacylase activity (7); bis(monoacylglycero)phosphate synthase activity (1); palmitoleoyltransferase activity (1)
